Gene list: secondary palate development
Species: Homo sapiens
Database: Harmonizome dataset GO Biological Process Annotations 2023
Link: http://amigo.geneontology.org/amigo/term/GO_0062009
Set type: biological process
Association: gene-biological process associations from curated gene annotations
Measurement: association by literature curation

Genes (14):
CHD7, LEF1, LRRC32, SMAD2, SMAD4, TGFB2, TGFB3, TGFBR2, TGFBR3, WNT11, WNT3A, WNT5A, WNT7A, WNT8A
